GO term: positive regulation of telomerase catalytic core complex assembly
Species: Macaca mulatta
Database: Gene Ontology annotations
Description: Any process that activates or increases the frequency, rate or extent of telomerase catalytic core complex assembly.
Identifier: GO:1904884
Synonyms: positive regulation of telomerase catalytic core complex formation; up regulation of telomerase catalytic core complex assembly; up regulation of telomerase catalytic core complex formation; up-regulation of telomerase catalytic core complex assembly; up-regulation of telomerase catalytic core complex formation; upregulation of telomerase catalytic core complex assembly
Parent terms: is a positive regulation of protein-containing complex assembly; is a regulation of telomerase catalytic core complex assembly
Regulates: positively regulates telomerase catalytic core complex assembly
Aspect: biological process
Evidence codes: IEA electronic annotation

Genes annotated directly (2):
- ATR (ATR serine/threonine kinase): involved in, IEA
- ATM (ATM serine/threonine kinase): involved in, IEA
